PRKG1
Homo sapiens, Harmonizome dataset Pathway Commons Protein-Protein Interactions

protein kinase, cGMP-dependent, type I. Mammals have three different isoforms of cyclic GMP-dependent protein kinase (Ialpha, Ibeta, and II). These PRKG isoforms act as key mediators of the nitric oxide/cGMP signaling pathway and are important components of many signal transduction processes in diverse cell types. This PRKG1 gene on human chromosome 10 encodes the soluble Ialpha and Ibeta isoforms of PRKG by alternative transcript splicing. A separate gene on human chromosome 4, PRKG2, encodes the membrane-bound PRKG isoform II. The PRKG1 proteins play a central role in regulating cardiovascular and neuronal functions in addition to relaxing smooth muscle tone, preventing platelet aggregation, and modulating cell growth. This gene is most strongly expressed in all types of smooth muscle, platelets, cerebellar Purkinje cells, hippocampal neurons, and the lateral amygdala. Isoforms Ialpha and Ibeta have identical cGMP-binding and catalytic domains but differ in their leucine/isoleucine zipper and autoinhibitory sequences and therefore differ in their dimerization substrates and kinase enzyme activity. [provided by RefSeq, Sep 2011] (NCBI Entrez Gene Database, 5592)

Link: http://www.ncbi.nlm.nih.gov/gene/5592
Set type: interacting protein
Association: protein-protein associations from low-throughput or high-throughput protein-protein interaction data
Measurement: association by data aggregation

Genes (120):
- ACTA1 (actin alpha 1, skeletal muscle)
- ACTB (actin beta)
- AKAP1 (A-kinase anchoring protein 1)
- AKAP11 (A-kinase anchoring protein 11)
- AKAP5 (A-kinase anchoring protein 5)
- AKAP7 (A-kinase anchoring protein 7)
- AKAP9 (A-kinase anchoring protein 9)
- ALB (albumin)
- ANXA7 (annexin A7)
- BMPR2 (bone morphogenetic protein receptor type 2)
- CALM1 (calmodulin 1)
- CCDC80 (coiled-coil domain containing 80)
- CCT2 (chaperonin containing TCP1 subunit 2)
- CCT3 (chaperonin containing TCP1 subunit 3)
- CCT8 (chaperonin containing TCP1 subunit 8)
- CDK5RAP2 (CDK5 regulatory subunit associated protein 2)
- CFTR (CF transmembrane conductance regulator)
- CMBL (carboxymethylenebutenolidase homolog)
- CNN1 (calponin 1)
- CPOX (coproporphyrinogen oxidase)
- CREB1 (cAMP responsive element binding protein 1)
- CRIP2 (cysteine rich protein 2)
- EEF1A1 (eukaryotic translation elongation factor 1 alpha 1)
- FASN (fatty acid synthase)
- FHOD1 (formin homology 2 domain containing 1)
- FLNA (filamin A)
- FUS (FUS DNA/RNA binding protein)
- GAB1 (GRB2 associated binding protein 1)
- GABRR1 (gamma-aminobutyric acid type A receptor subunit rho1)
- GAPDH (glyceraldehyde-3-phosphate dehydrogenase)
- GCDH (glutaryl-CoA dehydrogenase)
- GKAP1 (G kinase anchoring protein 1)
- GTF2I (general transcription factor IIi)
- GUCA1A (guanylate cyclase activator 1A)
- GUCA1B (guanylate cyclase activator 1B)
- GUCA1C (guanylate cyclase activator 1C)
- GUCY1A1 (guanylate cyclase 1 soluble subunit alpha 1)
- GUCY1A2 (guanylate cyclase 1 soluble subunit alpha 2)
- GUCY1B1 (guanylate cyclase 1 soluble subunit beta 1)
- GUCY1B2 (guanylate cyclase 1 soluble subunit beta 2 (pseudogene))
- GUCY2D (guanylate cyclase 2D, retinal)
- GUCY2F (guanylate cyclase 2F, retinal)
- HADH (hydroxyacyl-CoA dehydrogenase)
- HDAC1 (histone deacetylase 1)
- HECW2 (HECT, C2 and WW domain containing E3 ubiquitin protein ligase 2)
- HNRNPR (heterogeneous nuclear ribonucleoprotein R)
- HRH1 (histamine receptor H1)
- HSP90AA1 (heat shock protein 90 alpha family class A member 1)
- HSP90AB1 (heat shock protein 90 alpha family class B member 1)
- HSPA1B (heat shock protein family A (Hsp70) member 1B)
- HSPA1L (heat shock protein family A (Hsp70) member 1 like)
- HSPA6 (heat shock protein family A (Hsp70) member 6)
- HSPA8 (heat shock protein family A (Hsp70) member 8)
- HSPB1 (heat shock protein family B (small) member 1)
- HSPD1 (heat shock protein family D (Hsp60) member 1)
- IRAG1 (inositol 1,4,5-triphosphate receptor associated 1)
- ITPR1 (inositol 1,4,5-trisphosphate receptor type 1)
- KCNMA1 (potassium calcium-activated channel subfamily M alpha 1)
- KCNMB1 (potassium calcium-activated channel subfamily M regulatory beta subunit 1)
- KCNMB2 (potassium calcium-activated channel subfamily M regulatory beta subunit 2)
- KCNMB3 (potassium calcium-activated channel subfamily M regulatory beta subunit 3)
- KCNMB4 (potassium calcium-activated channel subfamily M regulatory beta subunit 4)
- LASP1 (LIM and SH3 protein 1)
- LDHA (lactate dehydrogenase A)
- LDHB (lactate dehydrogenase B)
- LIPE (lipase E, hormone sensitive type)
- MAP2 (microtubule associated protein 2)
- MAPRE1 (microtubule associated protein RP/EB family member 1)
- NOS2 (nitric oxide synthase 2)
- NOS3 (nitric oxide synthase 3)
- NPR1 (natriuretic peptide receptor 1)
- PAK1 (p21 (RAC1) activated kinase 1)
- PALM2AKAP2 (PALM2 and AKAP2 fusion)
- PDE4DIP (phosphodiesterase 4D interacting protein)
- PDE5A (phosphodiesterase 5A)
- PLCB3 (phospholipase C beta 3)
- PLN (phospholamban)
- PPP1R12A (protein phosphatase 1 regulatory subunit 12A)
- PPP1R12B (protein phosphatase 1 regulatory subunit 12B)
- PPP1R14A (protein phosphatase 1 regulatory inhibitor subunit 14A)
- PPP1R17 (protein phosphatase 1 regulatory subunit 17)
- PRKACA (protein kinase cAMP-activated catalytic subunit alpha)
- PRKAR1A (protein kinase cAMP-dependent type I regulatory subunit alpha)
- PRKAR1B (protein kinase cAMP-dependent type I regulatory subunit beta)
- PRKAR2A (protein kinase cAMP-dependent type II regulatory subunit alpha)
- PRKAR2B (protein kinase cAMP-dependent type II regulatory subunit beta)
- PRKCA (protein kinase C alpha)
- PTGR3 (prostaglandin reductase 3)
- PTPN11 (protein tyrosine phosphatase non-receptor type 11)
- PTS (6-pyruvoyltetrahydropterin synthase)
- PYCR2 (pyrroline-5-carboxylate reductase 2)
- RAF1 (Raf-1 proto-oncogene, serine/threonine kinase)
- RAP1B (RAP1B, member of RAS oncogene family)
- RAP1GAP2 (RAP1 GTPase activating protein 2)
- RGS2 (regulator of G protein signaling 2)
- RHOA (ras homolog family member A)
- RPL18 (ribosomal protein L18)
- RPL4 (ribosomal protein L4)
- RPS18 (ribosomal protein S18)
- RPS2 (ribosomal protein S2)
- RPS3 (ribosomal protein S3)
- RYR1 (ryanodine receptor 1)
- SELL (selectin L)
- SEPTIN3 (septin 3)
- SF1 (splicing factor 1)
- SLC6A4 (solute carrier family 6 member 4)
- SMAD4 (SMAD family member 4)
- SPP1 (secreted phosphoprotein 1)
- SRF (serum response factor)
- SYNCRIP (synaptotagmin binding cytoplasmic RNA interacting protein)
- TBXA2R (thromboxane A2 receptor)
- TNNT1 (troponin T1, slow skeletal type)
- TRIM39 (tripartite motif containing 39)
- TRPC3 (transient receptor potential cation channel subfamily C member 3)
- TRPC6 (transient receptor potential cation channel subfamily C member 6)
- TTN (titin)
- TUBB (tubulin beta class I)
- TUBB4B (tubulin beta 4B class IVb)
- TUBB8 (tubulin beta 8 class VIII)
- VASP (vasodilator stimulated phosphoprotein)
